hereditary spastic paraplegia 54
Saccharomyces cerevisiae S288C, Alliance of Genome Resources disease annotations

A hereditary spastic paraplegia that has material basis in mutation in the DDHD2 gene on chromosome 8p11.

Identifier: DOID:0110806
Synonyms: autosomal recessive spastic paraplegia 54; autosomal recessive spastic paraplegia type 54; DDHD2-RELATED DISORDERS; SPG54
Parent terms: is a autosomal recessive disease; is a hereditary spastic paraplegia
Evidence codes: IEA electronic annotation; IMP mutant phenotype; ISS sequence or structural similarity

Associated genes (1):
- DDL1 (putative carboxylic ester hydrolase): implicated via orthology, IEA based on DDHD2 (Hsa), Ddhd2 (Mmu) | implicated, IMP PMID:27402848; ISS based on DDHD2 (Hsa) PMID:27402848
